Organism: Mus musculus
Source: Enrichr library MGI Mammalian Phenotype 2017
Set type: genes associated with a phenotype

Genes (44):
Fxr1, Mycn, Map3k7, Adm, Ddr2, Kdm6a, Aars1, Ssbp2, Pikfyve, Ephb4, Lmna, Sptbn1, Calcrl, Mapk7, Dagla, Foxm1, Lhcgr, Ppp3cb, Calr, Postn, Ovol2, CSHL1, Mks1, Ramp2, Huwe1,
Vcl, Mib1, Tie1, Cacna1i, Vegfb, Wt1, Gja1, Wasf2, Thra, Ncstn, Klhl40, Kdm1a, Gnas, Lats2, Kdm2a, Kras, Acacb, Itpa, Cyp27b1

Set: MP:0002188 small heart
